Organism: Homo sapiens
Source: miEAA, NPInter precursor

microRNAs (1):
- hsa-mir-150

microRNA set: NONHSAG022818
